positive regulation of skeletal muscle acetylcholine-gated channel clustering
Mus musculus, Gene Ontology annotations

Any process that activates or increases the frequency, rate or extent of skeletal muscle acetylcholine-gated channel clustering.

Identifier: GO:1904395
Synonyms: positive regulation of skeletal muscle AChR clustering; positive regulation of skeletal muscle nicotinic acetylcholine receptor clustering; up regulation of skeletal muscle acetylcholine-gated channel clustering; up regulation of skeletal muscle AChR clustering; up regulation of skeletal muscle nicotinic acetylcholine receptor clustering; up-regulation of skeletal muscle acetylcholine-gated channel clustering
Parent terms: is a positive regulation of receptor clustering; is a regulation of skeletal muscle acetylcholine-gated channel clustering
Regulates: positively regulates skeletal muscle acetylcholine-gated channel clustering
Aspect: biological process
Evidence codes: IDA direct assay; IMP mutant phenotype; ISO sequence orthology

Genes annotated directly (9):
- Musk (muscle, skeletal, receptor tyrosine kinase): involved in, IMP (occurs in myotube) PMID:18957220
- Lamb1 (laminin B1): involved in, IDA PMID:9454835
- Lama1 (laminin, alpha 1): involved in, IDA PMID:9454835
- Dag1 (dystroglycan 1): involved in, IMP PMID:9454835
- Mesd (mesoderm development LRP chaperone): involved in, IMP PMID:24140340
- Lrp4 (low density lipoprotein receptor-related protein 4): involved in, IMP (occurs in myotube) PMID:18957220
- Agrn (agrin): involved in, IDA PMID:9698325
- Lamc1 (laminin, gamma 1): involved in, IDA PMID:9454835
- Ptn (pleiotrophin): involved in, ISO

Shown not to apply (1):
- Lrp5 (low density lipoprotein receptor-related protein 5): involved in, IMP PMID:18957220
